Organism: Drosophila melanogaster
Source: FlyBase gene groups

Members (4):
- Ir25a (Ionotropic receptor 25a)
- Ir76b (Ionotropic receptor 76b)
- Ir8a (Ionotropic receptor 8a)
- Ir93a (Ionotropic receptor 93a)

Gene group: Antennal ionotropic co-receptors (IR-COR)
Identifier: FBgg0000205
Parent terms: subgroup of Ionotropic receptors (IR)
